microRNA set: cellular response to testosterone stimulus (GO:0071394)
Species: Rattus norvegicus
Database: miEAA, GO Annotations indirect mature

microRNAs (8):
rno-let-7a-5p, rno-miR-29a-3p, rno-miR-133a-5p, rno-miR-378a-3p, rno-miR-18a-5p, rno-miR-98-5p, rno-miR-320-3p, rno-miR-16-5p
